Organism: Mus musculus
Source: Enrichr library Azimuth 2023
Set type: marker genes of a cell type
Resource: https://azimuth.hubmapconsortium.org/

Genes (9):
- Cdh18 (cadherin 18)
- GM28928
- Zfpm2 (zinc finger protein, multitype 2)
- Inpp4b (inositol polyphosphate-4-phosphatase, type II)
- Kcnab1 (potassium voltage-gated channel, shaker-related subfamily, beta member 1)
- Sdk2 (sidekick cell adhesion molecule 2)
- Hs3st4 (heparan sulfate (glucosamine) 3-O-sulfotransferase 4)
- Svil (supervillin)
- Tle4 (transducin-like enhancer of split 4)

Gene set: Mouse Motor Cortex-subclass-Layer 6B Glutamatergic Neuron
